Phenotype: resistance to chemicals: normal (cincreasin)
Species: Saccharomyces cerevisiae S288C
Database: Saccharomyces Genome Database phenotype annotations
Parent terms: is a resistance to chemicals: normal

Genes whose perturbation gives this phenotype (1):
- IPL1 (aurora kinase): unspecified, heterozygous diploid PMID:15936280
